# response to hydrogen sulfide

Organism: Arabidopsis thaliana
Source: Gene Ontology annotations
Aspect: biological process
Evidence codes: IEP expression pattern; IMP mutant phenotype

Any process that results in a change in state or activity of a cell or an organism (in terms of movement, secretion, enzyme production, gene expression, etc.) as a result of a hydrogen sulfide stimulus.

Genes annotated directly (1):
- NSI (nuclear shuttle interacting): involved in, IEP PMID:34812898; IMP PMID:34812898

Identifier: GO:1904880
Synonyms: response to dihydridosulfur; response to sulfane
Parent terms: is a response to chemical
